GO term: Dom34-Hbs1 complex
Species: Bos taurus
Database: Gene Ontology annotations
Description: A protein complex consisting of one subunit known as Dom34 or Pelota that has similarity to translation termination factor eRF1, and another subunit, Hbs1, that is a GTPase with similarity to translation termination factor eRF3. The Dom34-Hbs1 complex has a role in cotranslational mRNA quality control by promoting ribosomal subunit dissociation and peptidyl-tRNA release when translation is stalled, facilitating no-go decay and nonstop decay.
Identifier: GO:1990533
Synonyms: Dom34:Hbs1 complex
Parent terms: is a protein-containing complex
Aspect: cellular component
Evidence codes: IBA biological aspect of ancestor; IEA electronic annotation; ISS sequence or structural similarity

Genes annotated directly (2):
- HBS1L (HBS1 like translational GTPase): part of, IEA; ISS
- PELO (pelota mRNA surveillance and ribosome rescue factor): part of, ISS; IBA
